Organism: Mus musculus
Source: singleCellBase
Tissue: Skeletal muscle

Markers, PMID 30922843 (3):
Myod1, Sdc4, Vcam1

Markers, PMID 33037211 (2):
Hs6st3, Pax7

Markers, PMID 33037211 (1):
- Trpc3 (transient receptor potential cation channel, subfamily C, member 3)

Cell type: Muscle cells, Skeletal muscle
Subtypes: Muscle stem cells; Smooth muscle cells
Papers: High-Dimensional Single-Cell Cartography Reveals Novel Skeletal Muscle-Resident Cell Populations | Single-nucleus RNA-seq and FISH identify coordinated transcriptional activity in mammalian myofibers
